TFIIH-class transcription factor complex binding
Canis lupus familiaris, Gene Ontology annotations

Binding to a general RNA polymerase II transcription factor belonging to the TFIIH complex, one of the factors involved in formation of the preinitiation complex (PIC) by RNA polymerase II.

Identifier: GO:0001097
Synonyms: TFIIH-class transcription factor binding
Parent terms: is a RNA polymerase II general transcription initiation factor binding
Aspect: molecular function
Evidence codes: IBA biological aspect of ancestor; IEA electronic annotation

Genes annotated directly (2):
- GTF2E2 (general transcription factor IIE subunit 2): contributes to, IBA | enables, IEA
- TAF7 (TATA-box binding protein associated factor 7): enables, IEA
